Organism: Sus scrofa
Source: Gene Ontology annotations
Aspect: biological process
Evidence codes: IEA electronic annotation

Genes annotated directly (1):
- OSR1 (odd-skipped related transcription factor 1): involved in, IEA

Further genes annotated to more specific terms (29):
NEDD4, APPL2, KCNE5, MCUB, ISCU, FKBP1B, LEP, GSK3A, KCNE1, OAZ3, CTNND1, KCNH2, ARL6IP5, PID1, COMMD1, EPO, GRB10, OAZ2, ENPP1, IRS2, PLN, UCP2, MMP9, CBARP, NEDD4L,
GDF1, THBS1, HAMP, PCSK9

GO term: negative regulation of transmembrane transport
Any process that stops, prevents, or reduces the frequency, rate or extent of the directed movement of a solute from one side of a membrane to the other.
Identifier: GO:0034763
Synonyms: down regulation of transmembrane transport; down-regulation of transmembrane transport; downregulation of transmembrane transport; negative regulation of membrane transport
Parent terms: is a regulation of transmembrane transport; is a negative regulation of cellular process; is a negative regulation of transport
Regulates: negatively regulates transmembrane transport
Child terms with annotated genes: negative regulation of L-glutamate import across plasma membrane (1); negative regulation of long-chain fatty acid import across plasma membrane (2); negative regulation of D-glucose transmembrane transport (8); negative regulation of monoatomic ion transmembrane transport (17); negative regulation of polyamine transmembrane transport (2)
